Organism: Homo sapiens
Source: CellMarker 2.0
Tissue: Bladder
Condition: normal

Marker genes (3):
- CD14 (CD14 molecule): experiment (PMID 31462402)
- LYZ (lysozyme): experiment (PMID 31462402)
- MS4A7 (membrane spanning 4-domains A7): experiment (PMID 31462402)

Cell type: Monocyte, Bladder
Cell Ontology: CL:0000576
Papers: Single-Cell Transcriptomic Map of the Human and Mouse Bladders. Journal of the American Society of Nephrology : JASN 2019 (PMID 31462402)
